Relations of Homo sapiens HECW1 in MSigDB transcription factor motif sets, through Pathway Commons

HECW1 has its expression controlled by FOXO4.